Organism: Mus musculus
Source: miEAA, miRPathDB GO Cellular component mature

microRNAs (13):
mmu-miR-409-3p, mmu-miR-1968-5p, mmu-miR-3074-1-3p, mmu-miR-673-3p, mmu-miR-126a-5p, mmu-miR-291b-5p, mmu-miR-335-5p, mmu-miR-331-3p, mmu-miR-486b-5p, mmu-miR-291a-5p, mmu-miR-328-3p, mmu-miR-3058-5p, mmu-miR-486a-5p

microRNA set: Golgi medial cisterna
